Organism: Homo sapiens
Source: GTRD 20.06 (part 6 of 6)
Method: at least one ChIP-seq meta-cluster of the factor in the promoter, -1000 to +100 bp from the transcription start site

Bound genes, continued:
SERAC1, SERBP1, SERF2, SERGEF, SERHL2, SERINC1, SERINC2, SERINC3, SERINC4, SERINC5, SERP1, SERPINA4, SERPINA5, SERPINA6, SERPINB1, SERPINB3, SERPINB4, SERPINB5, SERPINB6, SERPINB8, SERPINB9, SERPIND1, SERPINE2, SERPINH1, SERTAD2,
SERTAD3, SERTAD3-AS1, SERTAD4, SERTM1, SERTM2, SESN1, SESN3, SET, SETBP1, SETD1A, SETD1B, SETD2, SETD3, SETD4, SETD5, SETD6, SETD9, SETDB1, SETDB2, SETMAR, SETX, SEZ6, SEZ6L2, SF1, SF3A2,
SF3A3, SF3B1, SF3B2, SF3B3, SF3B4, SF3B5, SF3B6, SFI1, SFMBT1, SFN, SFPQ, SFR1, SFRP1, SFRP5, SFSWAP, SFT2D1, SFT2D3, SFTA1P, SFTA2, SFTA3, SFTPB, SFXN2, SFXN5, SGCE, SGCZ,
SGF29, SGIP1, SGK1, SGK2, SGK3, SGMS1, SGMS2, SGO1, SGO2, SGPL1, SGPP1, SGPP2, SGSH, SGSM2, SGTA, SH2B1, SH2B3, SH2D1B, SH2D2A, SH2D3A, SH2D4A, SH2D4B, SH2D5, SH2D6, SH2D7,
SH3BGR, SH3BGRL2, SH3BGRL3, SH3BP1, SH3BP2, SH3BP4, SH3BP5, SH3BP5L, SH3D19, SH3GL1, SH3GL3, SH3GLB1, SH3KBP1, SH3PXD2A, SH3PXD2A-AS1, SH3PXD2B, SH3RF1, SH3RF2, SH3TC1, SH3TC2, SH3TC2-DT, SH3YL1, SHANK2, SHB, SHBG,
SHC1, SHC2, SHE, SHF, SHFL, SHH, SHISA3, SHISA4, SHISA5, SHISAL2B, SHLD1, SHLD3, SHMT1, SHOC2, SHOX2, SHPK, SHPRH, SHROOM3, SHROOM4, SI, SIAE, SIAH1, SIAH2, SIDT1, SIDT2,
SIGIRR, SIGMAR1, SIK2, SIK3, SIKE1, SIL1, SIM2, SIN3A, SINHCAF, SIPA1L1, SIPA1L2, SIPA1L3, SIRAL1, SIRAL2, SIRLNT, SIRPG-AS1, SIRT1, SIRT2, SIRT3, SIRT6, SIRT7, SIVA1, SIX1, SIX2, SIX3,
SIX3-AS1, SIX4, SIX5, SKA1, SKA2, SKA3, SKAP1, SKAP2, SKIC2, SKIC3, SKIC8, SKIDA1, SKIL, SKP2, SLA, SLAIN1, SLAIN2, SLAMF8, SLBP, SLC10A1, SLC10A3, SLC10A7, SLC11A2, SLC12A1, SLC12A2,
SLC12A2-DT, SLC12A3, SLC12A4, SLC12A5-AS1, SLC12A6, SLC12A8, SLC12A9, SLC12A9-AS1, SLC13A3, SLC14A1, SLC15A2, SLC15A4, SLC16A1, SLC16A12, SLC16A12-AS1, SLC16A13, SLC16A3, SLC16A5, SLC16A6, SLC16A7, SLC16A9, SLC17A1, SLC17A5, SLC17A6-DT, SLC18A1,
SLC18B1, SLC19A2, SLC19A3, SLC1A1, SLC1A2, SLC1A2-AS1, SLC1A2-AS2, SLC1A3, SLC1A4, SLC1A5, SLC20A1, SLC20A2, SLC22A1, SLC22A11, SLC22A20P, SLC22A23, SLC22A4, SLC22A5, SLC23A1, SLC23A2, SLC24A1, SLC24A4, SLC25A11, SLC25A12, SLC25A13,
SLC25A16, SLC25A19, SLC25A20, SLC25A21, SLC25A22, SLC25A23, SLC25A24, SLC25A25, SLC25A26, SLC25A27, SLC25A28, SLC25A29, SLC25A3, SLC25A30, SLC25A32, SLC25A33, SLC25A35, SLC25A36, SLC25A37, SLC25A38, SLC25A39, SLC25A4, SLC25A40, SLC25A42, SLC25A44,
SLC25A45, SLC25A46, SLC25A48, SLC25A5, SLC25A5-AS1, SLC25A51, SLC25A6, SLC26A10P, SLC26A11, SLC26A2, SLC26A6, SLC26A8, SLC26A9, SLC27A1, SLC27A2, SLC27A3, SLC27A4, SLC27A5, SLC27A6, SLC28A1, SLC28A2-AS1, SLC28A3, SLC29A1, SLC29A3, SLC2A1,
SLC2A1-DT, SLC2A10, SLC2A14, SLC2A3, SLC2A4, SLC2A4RG, SLC2A6, SLC2A8, SLC2A9, SLC30A1, SLC30A10, SLC30A3, SLC30A5, SLC30A6, SLC30A6-DT, SLC30A7, SLC30A9, SLC31A1, SLC31A2, SLC33A1, SLC33A2, SLC34A1, SLC34A2, SLC35A1, SLC35A2,
SLC35A3, SLC35A4, SLC35B1, SLC35B4, SLC35C1, SLC35D1, SLC35D2, SLC35D4, SLC35E1, SLC35E2B, SLC35F2, SLC35F3, SLC35F5, SLC35G1, SLC35G2, SLC35H1, SLC36A1, SLC36A4, SLC37A1, SLC37A2, SLC37A3, SLC37A4, SLC38A1, SLC38A11, SLC38A12,
SLC38A2, SLC38A2-AS1, SLC38A6, SLC38A8, SLC38A9, SLC39A1, SLC39A10, SLC39A13, SLC39A13-AS1, SLC39A14, SLC39A3, SLC39A4, SLC39A6, SLC39A7, SLC39A8, SLC39A9, SLC3A2, SLC40A1, SLC41A1, SLC41A2, SLC41A3, SLC41A3-AS1, SLC43A1, SLC43A3, SLC44A1,
SLC44A2, SLC44A3, SLC44A3-AS1, SLC44A4, SLC45A3, SLC45A4, SLC46A1, SLC46A3, SLC48A1, SLC49A4, SLC4A10, SLC4A11, SLC4A1AP, SLC4A2, SLC4A4, SLC4A8, SLC4A8-AS1, SLC4A9, SLC50A1, SLC51A, SLC51B, SLC52A3, SLC5A1, SLC5A10, SLC5A2,
SLC5A4P1, SLC5A6, SLC60A1, SLC60A2, SLC60A2-DT, SLC61A1, SLC66A1, SLC66A1LP, SLC66A3, SLC67A1-AS, SLC68A1, SLC6A12, SLC6A14, SLC6A15, SLC6A17-AS1, SLC6A19, SLC6A20, SLC6A6, SLC71A1, SLC75A1, SLC7A1, SLC7A11, SLC7A2, SLC7A5P1, SLC7A6,
SLC7A6OS, SLC7A7, SLC7A8, SLC8A1, SLC9A1, SLC9A2, SLC9A3-OT1, SLC9A4, SLC9A5, SLC9A7, SLC9B1, SLC9B2, SLC9C1, SLC9C2, SLC9D1, SLCO1A2, SLCO1C1, SLCO2B1, SLCO3A1, SLCO4A1, SLCO4A1-AS1, SLEAR, SLF1, SLF2, SLFN12L,
SLFN13, SLFN5, SLIRP, SLIRP-OT1, SLIT3, SLITRK3, SLITRK6, SLK, SLMAP, SLN, SLPI, SLTM, SLU7, SLX4, SLX4IP, SLX9, SMAD1, SMAD2, SMAD3, SMAD3-AS1, SMAD5, SMAD6, SMAD7, SMAD9, SMAGP,
SMAP1, SMAP2, SMARCA2, SMARCA4, SMARCA5, SMARCAD1, SMARCAD1-DT, SMARCAL1, SMARCB1, SMARCC2, SMARCD1, SMARCD2, SMARCD3, SMARCE1, SMC1A, SMC1B, SMC2, SMC3, SMC4, SMC6, SMCHD1, SMCO4, SMCR8, SMDT1, SMG1,
SMG1P1, SMG1P3, SMG1P5, SMG5, SMG6, SMG7, SMG7-AS1, SMG8, SMG9, SMIM10L1, SMIM12, SMIM13, SMIM14, SMIM14-DT, SMIM15, SMIM19, SMIM2-AS1, SMIM20, SMIM22, SMIM24, SMIM26, SMIM29-AS1, SMIM30, SMIM31, SMIM33,
SMIM45, SMIM5, SMLR1, SMNDC1, SMOX, SMPD1, SMPD2, SMPD4, SMPD4BP, SMPDL3A, SMTN, SMU1, SMUG1, SMURF2, SMYD2, SMYD3, SMYD4, SMYD5, SNAI1, SNAI2, SNAI3-AS1, SNAP23, SNAP25-AS1, SNAP29, SNAP47,
SNAP91, SNAPC2, SNAPC3, SNAPC4, SNAPC5, SNAPIN, SNCA, SNCAIP, SNCAIP-AS3, SND1, SNF8, SNHG1, SNHG10, SNHG11, SNHG12, SNHG15, SNHG16, SNHG17, SNHG19, SNHG20, SNHG21, SNHG25, SNHG26, SNHG28, SNHG29,
SNHG3, SNHG31, SNHG32, SNHG33, SNHG4, SNHG7, SNHG8, SNIP1, SNORA10B, SNORA11B, SNORA13, SNORA14B, SNORA16A, SNORA17A, SNORA17B, SNORA21, SNORA24, SNORA24B, SNORA26, SNORA40B, SNORA41B, SNORA44, SNORA48, SNORA50C, SNORA57,
SNORA60, SNORA70D, SNORA73A, SNORA74A, SNORA74B, SNORA78, SNORA7A, SNORA80B, SNORD101, SNORD104, SNORD113-3, SNORD114-23, SNORD118, SNORD121B, SNORD12C, SNORD13, SNORD15A, SNORD15B, SNORD2, SNORD30, SNORD32A, SNORD33, SNORD34, SNORD35B, SNORD38D,
SNORD42B, SNORD43, SNORD45B, SNORD45C, SNORD46, SNORD48, SNORD54, SNORD55, SNORD58A, SNORD58B, SNORD59A, SNORD60, SNORD61, SNORD71, SNORD84, SNORD90, SNORD95, SNORD96A, SNORD96B, SNRNP200, SNRNP25, SNRNP27, SNRNP35, SNRNP40, SNRNP48,
SNRNP70, SNRPA, SNRPA1, SNRPA1-DT, SNRPB, SNRPB2, SNRPC, SNRPD1, SNRPD2, SNRPD3, SNRPE, SNRPF, SNRPF-DT, SNRPG, SNRPGP18, SNTA1, SNTB1, SNTB2, SNTN, SNU13, SNUPN, SNW1, SNX1, SNX10, SNX10-AS1,
SNX11, SNX12, SNX13, SNX15, SNX16, SNX17, SNX18, SNX19, SNX21, SNX22, SNX24, SNX25, SNX27, SNX29, SNX29P2, SNX2P1, SNX30, SNX30-DT, SNX31, SNX6, SNX7, SNX8, SNX9, SOAT1, SOAT2,
SOBP, SOCS2, SOCS2-AS1, SOCS4, SOCS5, SOCS5P5, SOCS7, SOD1, SOD2, SOD3, SORBS1, SORBS2, SORBS3, SORCS1, SORD, SORD2P, SORL1, SOS1, SOS2, SOWAHB, SOWAHC, SOWAHD, SOX10, SOX12, SOX13,
SOX2-OT, SOX5, SOX6, SOX9-AS1, SP1, SP100, SP110, SP140L, SP2, SP3, SP4, SP5, SP6, SP7, SP8, SP9, SPA17, SPACA6, SPACA9, SPAG1, SPAG16, SPAG17, SPAG4, SPAG5, SPAG7,
SPAG8, SPAG9, SPAM1, SPARC, SPARCL1, SPART, SPART-AS1, SPAST, SPATA1, SPATA12, SPATA13, SPATA17, SPATA18, SPATA2, SPATA20, SPATA24, SPATA2L, SPATA33, SPATA41, SPATA46, SPATA6, SPATA6L, SPATA7, SPATS2, SPATS2L,
SPC25, SPCS1, SPCS2, SPCS3, SPDEF, SPDL1, SPDYA, SPEF2, SPG11, SPG21, SPHK1, SPHK2, SPHKAP, SPICE1, SPIDR, SPIN1, SPIN4, SPINDOC, SPINK1, SPINK13, SPINK4, SPINK5, SPINK9, SPINT1, SPINT1-AS1,
SPINT2, SPIRE1, SPIRE2, SPMAP2L, SPMIP4, SPMIP6, SPMIP8, SPNS1, SPNS3, SPOCD1, SPOCK1, SPOCK3, SPOPL, SPOUT1, SPP1, SPPL3, SPR, SPRED1, SPRED2, SPRING1, SPRR2C, SPRR2D, SPRTN, SPRY1, SPRY2,
SPRY3, SPRY4, SPRYD3, SPRYD4, SPSB1, SPSB4, SPTA1, SPTAN1, SPTB, SPTBN1, SPTBN2, SPTBN4, SPTBN5, SPTLC1, SPTLC2, SPTLC3, SPTSSA, SPTSSB, SPTY2D1, SPX, SQLE, SQLE-DT, SQOR, SQSTM1, SRARP,
SRBD1, SRC, SRCAP, SRCAP-AS1, SRCIN1, SRD5A1, SRD5A3, SRD5A3-AS1, SREBF1, SREBF2, SREK1, SREK1IP1, SRF, SRFBP1, SRGAP1, SRGAP2, SRGAP3, SRI, SRP14, SRP14-DT, SRP19, SRP54, SRP68, SRP72, SRP72P2,
SRP9, SRPK1, SRPK2, SRPRA, SRR, SRRM1, SRRM2, SRRM2-AS1, SRRM3, SRRM5, SRRT, SRSF1, SRSF10, SRSF11, SRSF2, SRSF3, SRSF4, SRSF5, SRSF6, SRSF7, SRSF8, SS18, SS18L2, SSB, SSBL3P,
SSBP1, SSBP2, SSBP3, SSBP4, SSH1, SSH2, SSNA1, SSPN, SSR1, SSR2, SSR3, SSR4, SSR4P1, SSRP1, SSTR1, SSTR5, SSTR5-AS1, SSU72, SSU72-AS1, SSU72L6, SSUH2, SSX2IP, SSX5, ST13, ST14,
ST18, ST18-AS3, ST20-MTHFS, ST3GAL1, ST3GAL2, ST3GAL3, ST3GAL5, ST3GAL6, ST6GAL1, ST6GALNAC1, ST6GALNAC3, ST6GALNAC4, ST6GALNAC5, ST6GALNAC6, ST7-AS1, ST7-OT4, ST7L, ST8SIA1, ST8SIA4, ST8SIA6, STAG1, STAG1-DT, STAG2, STAG3L4, STAG3L5P,
STAM, STAM-DT, STAM2, STAMBP, STAP1, STAP2, STAR, STARD10, STARD13, STARD3, STARD4, STARD6, STARD7, STAT1, STAT2, STAT3, STAT4-AS1, STAT5B, STAT6, STATH, STAU1, STAU2, STAU2-AS1, STC1, STC2,
STEAP1, STEAP1B-AS1, STEAP2, STEAP2-AS1, STEAP3, STEAP4, STEEP1, STIL, STIM1, STIM2, STIM2-AS1, STIMATE, STIMATE-MUSTN1, STIP1, STK10, STK11, STK11IP, STK16, STK17A, STK17B, STK24, STK25, STK3, STK31, STK32A,
STK32B, STK32C, STK33, STK35, STK36, STK38L, STK39, STK4, STK4-DT, STK40, STKLD1, STMN1, STMN3, STMP1, STN1, STOML1, STOML2, STOML3, STON1, STON2, STOX2, STPG1, STPG2, STPG3, STPG4,
STRA6, STRADA, STRADB, STRAP, STRBP, STRIP2, STRN, STRN3, STS, STT3A, STT3A-AS1, STT3B, STUB1, STUB1-DT, STX10, STX12, STX16, STX16-NPEPL1, STX17, STX18, STX18-AS1, STX19, STX1B, STX2, STX3,
STX4, STX6, STX7, STX8, STXBP1, STXBP2, STXBP3, STXBP4, STXBP5-AS1, STXBP6, STYK1, STYX, STYXL1, SUB1, SUCLA2, SUCLA2-AS1, SUCLG1, SUCLG2, SUCLG2-DT, SUCO, SUDS3, SUGCT, SUGT1, SUGT1-DT, SUGT1P1,
SUGT1P3, SUGT1P4-STRA6LP, SUGT1P4-STRA6LP-CCDC180, SULF1, SULF2, SULT1A1, SULT1A2, SULT1C2, SULT1D1P, SULT2A1, SULT2B1, SULT6B1, SUMO1, SUN1, SUN2, SUN3, SUOX, SUPT20H, SUPT3H, SUPT4H1, SUPT5H, SUPT6H, SUPT7L, SUPV3L1, SUSD1,
SUSD4, SUV39H1, SUV39H2, SV2B, SVIL, SVIL-AS1, SVIP, SWI5, SWSAP1, SWT1, SYBU, SYCE2, SYCN, SYCP2, SYCP2L, SYDE2, SYF2, SYK, SYMPK, SYN2, SYNCRIP, SYNE1, SYNE2, SYNGAP1, SYNJ1,
SYNJ2, SYNJ2BP, SYNJ2BP-COX16, SYNM, SYNPO, SYNPO2, SYNPO2L, SYNPO2L-AS1, SYNPR, SYNRG, SYPL1, SYPL1P1, SYS1, SYS1-DBNDD2, SYT1, SYT14, SYT17, SYT2, SYT5, SYT6, SYT7, SYT8, SYT9-AS1, SYTL2, SYTL4,
SYTL5, SYVN1, SZRD1, SZT2, TAAR6, TAB1, TAB2, TAB3, TAC4, TACC1, TACC2, TACC3, TACO1, TACR1-AS1, TACR3, TADA1, TADA2A, TADA2B, TADA3, TAF10, TAF11, TAF12, TAF13, TAF15, TAF1A,
TAF1A-AS1, TAF1C, TAF1D, TAF2, TAF3, TAF4, TAF4B, TAF5, TAF5L, TAF6, TAF6L, TAF7, TAF8, TAF9, TAF9B, TAFA2, TAGAP-AS1, TAGLN, TAGLN2, TAGLN3, TAL1, TALDO1, TAMM41, TANC1, TANGO6,
TANK, TAOK1, TAOK3, TAP1, TAPBP, TAPT1, TAPT1-AS1, TARBP1, TARBP2, TARDBP, TARID, TARS1, TARS2, TARS3, TAS1R1, TAS2R7, TAS2R9, TASOR, TASOR2, TASP1, TAT-AS1, TATDN1, TATDN2, TATDN3, TAX1BP1,
TAX1BP1-AS1, TBC1D1, TBC1D10A, TBC1D10B, TBC1D12, TBC1D13, TBC1D14, TBC1D15, TBC1D16, TBC1D17, TBC1D19, TBC1D2, TBC1D20, TBC1D22A, TBC1D22B, TBC1D23, TBC1D2B, TBC1D31, TBC1D32, TBC1D4, TBC1D5, TBC1D8, TBC1D8B, TBC1D9, TBCA,
TBCB, TBCC, TBCCD1, TBCEL, TBCK, TBK1, TBKBP1, TBL1X, TBL1XR1, TBL2, TBL3, TBP, TBPL1, TBR1, TBX10, TBX18, TBX18-AS1, TBX19, TBX22, TBX3, TBX4, TBX6, TBXAS1, TBXT, TC2N,
TCAIM, TCAM1P, TCEA1, TCEA2, TCEA3, TCEAL1, TCEAL3, TCEAL4, TCEAL8, TCEAL9, TCEANC2, TCERG1, TCF12, TCF19, TCF3, TCF4, TCF7, TCF7L1, TCF7L2, TCFL5, TCHP, TCIM, TCOF1, TCP1, TCP11L1,
TCP11L2, TCTN1, TCTN3, TDG, TDH, TDP1, TDP2, TDRD3, TDRD6, TDRD7, TDRKH, TDRKH-AS1, TEAD1, TEAD2, TEAD4, TEC, TECPR2, TECR, TECRL, TEDC1, TEDC2, TEF, TEFM, TEK, TEKT1,
TEKT2, TEKT3, Telomerase-vert, TEN1-CDK3, TENM2, TENM3, TENM4, TENM4-AS1, TENT2, TENT4A, TENT4B, TENT5A, TEP1, TEPSIN, TERC, TERF1, TERF2, TES, TESC, TESK1, TESK2, TESMIN, TEX10, TEX12, TEX14,
TEX15, TEX2, TEX261, TEX264, TEX30, TEX38, TEX41, TEX53, TEX9, TF, TFAM, TFAP2A, TFAP2C, TFAP4, TFB1M, TFB2M, TFCP2, TFDP1, TFDP2, TFE3, TFEB, TFEC, TFF1, TFF2, TFF3,
TFG, TFIP11, TFIP11-DT, TFPI, TFPT, TFR2, TFRC, TG, TGDS, TGFA, TGFB2, TGFB3, TGFBI, TGFBR1, TGFBR2, TGFBR3, TGFBRAP1, TGIF1, TGILR, TGM2, TGOLN2, TGS1, TH2LCRR, THADA, THAP1,
THAP10, THAP12, THAP2, THAP4, THAP5, THAP6, THAP7, THAP7-AS1, THAP9, THAP9-AS1, THBD, THBS1, THBS2, THBS3, THBS3-AS1, THBS4, THEM4, THEM6, THG1L, THNSL1, THNSL2, THOC1, THOC2, THOC5, THOC6,
THOC7, THRA, THRAP3, THRB, THSD4, THSD7A, THUMPD1, THUMPD3, THUMPD3-AS1, THYN1, TIA1, TIAL1, TIAM2, TIE1, TIFA, TIFAB, TIGAR, TIGD1, TIGD2, TIGD4, TIGD5, TIGD6, TIGD7, TIGIT, TIMCC,
TIMD4, TIMM10, TIMM10B, TIMM13, TIMM17A, TIMM17B, TIMM21, TIMM22, TIMM29, TIMM44, TIMM50, TIMM8B, TIMM9, TIMMDC1, TINAGL1, TINF2, TIPARP, TIPE1, TIPIN, TIPRL, TIRAP, TIRAP-AS1, TJAP1, TJP1, TJP2,
TJP3, TK1, TK2, TKFC, TKT, TLCD1, TLCD2, TLCD3A, TLCD3B, TLCD4, TLCD4-RWDD3, TLCD5, TLDC2, TLE1, TLE1-DT, TLE2, TLE3, TLE4, TLE5, TLE6, TLK1, TLL2, TLN1, TLN2, TLNRD1,
TLR4, TLR5, TM2D1, TM2D3, TM4SF1, TM4SF1-AS1, TM4SF18, TM4SF18-AS1, TM4SF19-AS1, TM4SF5, TM6SF1, TM7SF2, TM7SF3, TM9SF1, TM9SF3, TM9SF4, TMA16, TMA7, TMBIM1, TMBIM4, TMBIM6, TMC1, TMC2, TMC4, TMC5,
TMC5-AS1, TMC6, TMC7, TMCC1, TMCC2, TMCC3, TMCO1, TMCO4, TMCO6, TMED1, TMED10, TMED2, TMED3, TMED4, TMED5, TMED8, TMED9, TMEFF2, TMEM100, TMEM101, TMEM102, TMEM105, TMEM106A, TMEM106B, TMEM106C,
TMEM107, TMEM109-DT, TMEM115, TMEM116, TMEM120B, TMEM121, TMEM123, TMEM123-DT, TMEM125, TMEM126A, TMEM126B, TMEM127, TMEM128, TMEM129, TMEM131, TMEM131L, TMEM132A, TMEM134, TMEM135, TMEM139, TMEM144, TMEM147, TMEM147-AS1, TMEM14A, TMEM14B,
TMEM14B-DT, TMEM14C, TMEM150A, TMEM154, TMEM160, TMEM161A, TMEM161B, TMEM161B-DT, TMEM165, TMEM167A, TMEM167B, TMEM168, TMEM169, TMEM170A, TMEM170B, TMEM175, TMEM177, TMEM179B, TMEM18, TMEM181, TMEM183A, TMEM184A, TMEM185B, TMEM186, TMEM187,
TMEM190, TMEM191A, TMEM198, TMEM198B, TMEM200B, TMEM201, TMEM203, TMEM204, TMEM205, TMEM208, TMEM209, TMEM210, TMEM214, TMEM216, TMEM217, TMEM218, TMEM220, TMEM220-AS1, TMEM222, TMEM223, TMEM229B, TMEM230, TMEM231, TMEM232, TMEM234,
TMEM237, TMEM238L, TMEM242, TMEM243, TMEM245, TMEM248, TMEM25, TMEM253, TMEM254, TMEM256, TMEM258, TMEM259, TMEM260, TMEM266, TMEM267, TMEM268, TMEM269, TMEM270, TMEM272, TMEM30A-DT, TMEM33, TMEM37, TMEM38B, TMEM39A, TMEM39B,
TMEM40, TMEM41A, TMEM41B, TMEM42, TMEM44, TMEM45B, TMEM50A, TMEM50B, TMEM51, TMEM51-AS1, TMEM52B, TMEM53, TMEM59, TMEM60, TMEM63A, TMEM63B, TMEM63C, TMEM64, TMEM65, TMEM67, TMEM68, TMEM69, TMEM70, TMEM72, TMEM72-AS1,
TMEM74B, TMEM79, TMEM80, TMEM82, TMEM86A, TMEM86B, TMEM87A, TMEM87B, TMEM8B, TMEM9, TMEM92, TMEM94, TMEM97, TMOD1, TMOD3, TMPO, TMPO-AS1, TMPOP2, TMPPE, TMPRSS11A, TMPRSS11E, TMPRSS11F, TMPRSS3, TMPRSS4, TMSB10,
TMSB15B, TMSB4XP4, TMT1B, TMTC2, TMTC4, TMUB1, TMUB2, TMX3, TMX4, TNC, TNFAIP1, TNFAIP2, TNFAIP3, TNFAIP8, TNFRSF10A, TNFRSF10A-DT, TNFRSF10B, TNFRSF10B-AS1, TNFRSF10C, TNFRSF10D, TNFRSF11A, TNFRSF11B, TNFRSF12A, TNFRSF14, TNFRSF19,
TNFRSF1A, TNFRSF1B, TNFRSF21, TNFRSF8, TNFRSF9, TNFSF11, TNFSF12, TNFSF12-TNFSF13, TNFSF13, TNFSF9, TNIK, TNIP1, TNIP2, TNK2, TNKS, TNKS2, TNKS2-DT, TNNC1, TNNT1, TNNT2, TNPO1, TNPO2, TNPO3, TNRC18, TNRC6A,
TNRC6B, TNRC6C, TNS1, TNS2, TNS2-AS1, TNS3, TNS4, TOB1, TOB1-AS1, TOB2, TOE1, TOGARAM1, TOGARAM2, TOM1L1, TOM1L2, TOMM20, TOMM20L, TOMM22, TOMM34, TOMM40, TOMM5, TOMM6, TOMM7, TOMM70, TONSL,
TOP1, TOP1MT, TOP3A, TOP3B, TOP6BL, TOPBP1, TOR1A, TOR1AIP1, TOR1B, TOR2A, TOR3A, TOX3, TOX4, TP53, TP53BP1, TP53BP2, TP53I11, TP53I13, TP53I3, TP53INP1, TP53INP2, TP53RK, TP53TG5, TPBG, TPCN1,
TPD52, TPD52L1, TPD52L2, TPGS2, TPH2, TPI1, TPI1P2, TPK1, TPM1, TPM3, TPM3P9, TPM4, TPP2, TPR, TPRA1, TPRG1, TPRG1LP1, TPRKB, TPRN, TPRX1, TPST1, TPT1, TPX2, TRA2A, TRA2B,
TRABD, TRABD-AS1, TRADD, TRAF1, TRAF2, TRAF3, TRAF3IP2, TRAF3IP2-AS1, TRAF3IP3, TRAF4, TRAF5, TRAF6, TRAF7, TRAIP, TRAJ2, TRAJ20, TRAJ21, TRAJ23, TRAJ25, TRAJ26, TRAJ3, TRAJ43, TRAJ48, TRAJ49, TRAJ50,
TRAJ56, TRAJ59, TRAK1, TRAK2, TRAM1, TRAM1L1, TRAM2, TRAM2-AS1, TRANK1, TRAPPC1, TRAPPC10, TRAPPC11, TRAPPC12, TRAPPC13, TRAPPC14, TRAPPC2, TRAPPC2B, TRAPPC2L, TRAPPC3, TRAPPC4, TRAPPC5, TRAPPC6B, TRAPPC8, TRAPPC9, TRAT1,
TRAV2, TRAV32, TRAV9-2, TRBV13, TRBV2, TRBV30, TRBV6-4, TRBV6-7, TRCR1, TRD-AS1, TRDJ3, TRDMT1, TRDN, TREH, TRERF1, TREX1, TREX2, TRG-AS1, TRGV1, TRGV10, TRGV7, TRGV8, TRGV9, TRIAP1, TRIB1,
TRIB2, TRIB3, TRIM13, TRIM14, TRIM15, TRIM17, TRIM2, TRIM21, TRIM22, TRIM23, TRIM24, TRIM25, TRIM26, TRIM27, TRIM28, TRIM3, TRIM31, TRIM32, TRIM33, TRIM35, TRIM36, TRIM37, TRIM39, TRIM4, TRIM41,
TRIM44, TRIM45, TRIM46, TRIM47, TRIM5, TRIM50, TRIM52, TRIM56, TRIM59, TRIM6, TRIM6-TRIM34, TRIM67, TRIM67-AS1, TRIM68, TRIM69, TRIM7, TRIM77, TRIM9, TRIML2, TRIO, TRIOBP, TRIP10, TRIP11, TRIP12, TRIP13,
TRIP4, TRIP6, TRIQK, TRIR, TRIT1, TRMO, TRMT1, TRMT10A, TRMT10B, TRMT10C, TRMT11, TRMT112, TRMT13, TRMT1L, TRMT2A, TRMT44, TRMT5, TRMT6, TRMT61B, TRMT9B, TRMU, TRNAU1AP, TRNT1, TRPC1, TRPC3,
TRPC4, TRPC4AP, TRPC7-AS2, TRPM3, TRPM4, TRPM6, TRPM7, TRPS1, TRPV3, TRUB2, TSACC, TSC1, TSC22D1, TSC22D1-AS1, TSC22D2, TSC22D4, TSEN15, TSEN2, TSEN34, TSEN54, TSFM, TSG101, TSGA10, TSHR, TSHZ1,
TSHZ2, TSKU, TSKU-AS1, TSLIG1, TSLIG2, TSLIG3B, TSLIG3C, TSN, TSNARE1, TSNAX, TSNAX-DISC1, TSNAX-DT, TSNAXIP1, TSPAN1, TSPAN10, TSPAN11, TSPAN12, TSPAN14, TSPAN18, TSPAN3, TSPAN4, TSPAN5, TSPAN6, TSPAN8, TSPAN9,
TSPEAR, TSPOAP1-AS1, TSPYL4, TSR1, TSR2, TSR3, TSSC2, TSSC4, TSSK3, TSSK4, TSSK6, TST, TSTD3, TTBK1, TTBK2, TTC1, TTC12, TTC13, TTC14, TTC14-DT, TTC16, TTC17, TTC19, TTC21A, TTC21B,
TTC22, TTC23, TTC23L, TTC23L-AS1, TTC27, TTC3, TTC31, TTC32, TTC33, TTC36-AS1, TTC39A, TTC39B, TTC39C, TTC4, TTC5, TTC6, TTC7A, TTC7B, TTC7B-AS1, TTC9C, TTF1, TTF2, TTI1, TTI2, TTK,
TTL, TTLL1, TTLL11, TTLL12, TTLL13, TTLL3, TTLL4, TTLL5, TTLL7, TTPA, TTPAL, TTR, TTTY14, TTYH1, TUBA1A, TUBA1B, TUBA1C, TUBA3FP, TUBA4A, TUBAP2, TUBB, TUBB2A, TUBB2B, TUBB4B, TUBB8,
TUBB8P6, TUBB8P7, TUBBP6, TUBE1, TUBG2, TUBGCP2, TUBGCP3, TUBGCP4, TUBGCP6, TUFM, TUFT1, TULP3, TUSC1, TUSC3, TUSC7, TUT1, TUT4, TUT7, TVP23A, TVP23B, TWF1, TWNK, TWSG1, TWSG1-DT, TXK,
TXLNA, TXLNG, TXN2, TXNDC11, TXNDC15, TXNDC17, TXNDC5, TXNDC9, TXNIP, TXNL1, TXNL4B, TXNRD1, TXNRD2, TXNRD3, TYK2, TYMP, TYMS, TYRO3, TYRP1, TYSND1, TYW1, TYW1B, TYW2, TYW3, TYW5,
TZMP1, U2AF2, U2SURP, U2SURP-AS1, U47924.1, U47924.2, U7, U73169.1, UACA, UAP1, UBA1, UBA2, UBA3, UBA5, UBA52, UBA6, UBA6-DT, UBAC1, UBAC2, UBAC2-AS1, UBALD2, UBAP1, UBAP2, UBAP2L, UBASH3A,
UBASH3B, UBB, UBC, UBE2A, UBE2B, UBE2C, UBE2D3, UBE2E1, UBE2E2, UBE2E2-DT, UBE2E3, UBE2F, UBE2F-SCLY, UBE2G2, UBE2H, UBE2I, UBE2J1, UBE2K, UBE2L5, UBE2M, UBE2N, UBE2Q1, UBE2R2, UBE2S, UBE2T,
UBE2V1, UBE2V1P10, UBE2V1P4, UBE2V2, UBE2W, UBE2Z, UBE3A, UBE3B, UBE3C, UBE3D, UBE4A, UBE4B, UBFD1, UBIAD1, UBL4A, UBL5, UBL7, UBL7-DT, UBLCP1, UBN1, UBOX5, UBP1, UBQLN1, UBQLN1-AS1, UBQLN4,
UBR1, UBR2, UBR3, UBR4, UBR7, UBTD1, UBTD2, UBTF, UBXN1, UBXN10, UBXN11, UBXN2A, UBXN2B, UBXN4, UBXN6, UBXN7, UBXN8, UCA1, UCHL1, UCHL1-DT, UCHL3, UCHL5, UCK2, UCKL1, UCP2,
UEVLD, UFC1, UFD1-AS1, UFL1, UFM1, UFSP2, UGCG, UGDH, UGDH-AS1, UGGT1, UGGT2, UGP2, UGT1A1, UGT1A10, UGT1A6, UGT2B7, UGT3A1, UGT8, UHMK1, UHRF2, UIMC1, ULBP2, ULBP3, ULK2, ULK3,
ULK4, UMAD1, UMPS, UNC119, UNC119B, UNC13A, UNC13B, UNC13D, UNC45A, UNC50, UNC5A, UNC5B, UNC5CL, UNC5D, UNC79, UNC93A, UNC93B1, UNCX, UNG, UNK, UNKL, UPB1, UPF2, UPF3A, UPF3B,
UPK2, UPP2, UPP2-IT1, UPRT, UQCC1, UQCC3, UQCC4, UQCC5, UQCC6, UQCR10, UQCRB-AS1, UQCRC2, UQCRFS1-DT, UQCRH, UQCRQ, URB1, URB2, URI1, URM1, UROD, UROS, USB1, USE1, USF1, USF2,
USF3, USHBP1, USO1, USP12, USP14, USP15, USP16, USP18, USP19, USP2, USP2-AS1, USP20, USP21, USP22, USP24, USP25, USP27X, USP27X-DT, USP28, USP3, USP3-AS1, USP30, USP31, USP32, USP32P1,
USP33, USP34, USP35, USP36, USP37, USP38, USP38-DT, USP39, USP4, USP40, USP41P, USP42, USP43, USP44, USP45, USP46, USP47, USP48, USP49, USP5, USP53, USP54, USP6NL-AS1, USP7, USP7-AS1,
USP8, USP9X, USPL1, UST, UTP11, UTP14A, UTP15, UTP20, UTP23, UTP25, UTP3, UTP6, UTRN, UTS2, UTS2B, UVRAG, UVSSA, UXS1, UXT-AS1, VAC14, VAMP1, VAMP2, VAMP3, VAMP4, VAMP8,
VANGL1, VAPA, VAPB, VARS1, VARS2, VASH2, VASP, VAV3, VAX1, VCAM1, VCAN, VCF1, VCF2, VCL, VCP, VCPKMT, VCX3B, VDAC1, VDAC1P13, VDAC2, VDR, VEGFA, VEPH1, VEZF1, VEZT,
VGLL1, VGLL3, VGLL4, VHRT, VIL1, VILL, VIM, VIM-AS1, VIPAS39, VIPR1, VIRMA, VIRMA-DT, VKORC1, VLDLR-AS1, VMA12, VMA21, VMAC, VMP1, VN1R103P, VN1R18P, VN1R6P, VN2R10P, VOPP1, VPS11, VPS13A,
VPS13A-AS1, VPS13B, VPS13B-DT, VPS13C, VPS13D, VPS16, VPS25, VPS26B, VPS26BP1, VPS26C, VPS28, VPS29, VPS33A, VPS33B, VPS33B-DT, VPS35, VPS35L, VPS36, VPS37A, VPS37B, VPS37C, VPS37D, VPS39, VPS41, VPS45,
VPS4A, VPS4B, VPS50, VPS51, VPS52, VPS53, VPS72, VPS8, VPS9D1, VRK1, VRK2, VRK3, VRTN, VSIG1, VSIG10, VSIG10L, VSIG2, VSNL1, VSTM2A, VSTM2L, VSTM5, VTA1, VTCN1, VTI1A, VTI1B,
VTN, VTRNA1-1, VTRNA1-2, VTRNA1-3, VWA2, VWA3A, VWA3B, VWA5A, VWA5B1, VWA5B2, VWA7, VWA8, VWA8-AS1, VWC2, VWC2L, VWCE, VWDE, VWF, WAC, WAPL, WAPL-DT, WARS1, WARS2, WARS2-AS1, WAS,
WASF1, WASF2, WASHC2C, WASHC2FP, WASHC3, WASHC4, WASHC5, WASL, WASL-DT, WBP1, WBP11, WBP2, WBP4, WDCP, WDFY1, WDFY2, WDFY3, WDFY3-AS2, WDHD1, WDPCP, WDR11, WDR11-DT, WDR12, WDR13, WDR18,
WDR20, WDR24, WDR25, WDR26, WDR27, WDR3, WDR31, WDR35, WDR35-DT, WDR36, WDR37, WDR41, WDR43, WDR44, WDR45, WDR45B, WDR46, WDR48, WDR53, WDR53P1, WDR54, WDR55, WDR59, WDR5B, WDR5B-DT,
WDR6, WDR62, WDR7, WDR70, WDR70P1, WDR72, WDR74, WDR75, WDR76, WDR77, WDR81, WDR83, WDR83OS, WDR89, WDR91, WDR93, WDTC1, WEE1, WEE2-AS1, WFDC1, WFDC2, WFDC3, WFIKKN2, WFS1, WHR1,
WIPF1, WIPI1, WIPI2, WIZ, WLS, WNK1, WNT10A, WNT10B, WNT11, WNT2, WNT2B, WNT3, WNT5A, WNT5B, WNT6, WRAP53, WRAP73, WRNIP1, WSB1, WSB2, WSCD1, WSCD2, WT1, WT1-AS, WTAP,
WWC1, WWC2, WWC2-AS1, WWC2-AS2, WWC3, WWOX, WWOX-AS1, WWP1, WWP1-AS1, WWP2, WWTR1, WWTR1-AS1, XAB2, XBP1, XDH, XIAP, XIST, XKR4, XKR4-AS1, XKR5, XKR6, XKR9, XKRX, XNDC1N, XPA,
XPC, XPNPEP1, XPNPEP3, XPO4, XPO5, XPO6, XPO7, XPOT, XPOTP1, XPR1, XRCC2, XRCC3, XRCC4, XRCC5, XRCC6, XRCC6P3, XRN1, XRN2, XRRA1, XTBD1, XXYLT1, XYLB, XYLT1, XYLT2, YAE1,
YAE1-DT, YAF2, YAP1, YAP1-DT, YARS1, YARS2, YBEY, YBX1, YBX3, YIF1A, YIF1B, YIPF2, YIPF3, YIPF5, YIPF6, YIPF7, YJU2, YJU2B, YKT6, YLPM1, YME1L1, YOD1, YPEL1, YPEL2, YPEL3,
YPEL3-DT, YPEL5, YTHDC1, YTHDC2, YTHDF1, YTHDF2, YTHDF3, YWHAB, YWHAE, YWHAG, YWHAQ, YWHAQP9, YWHAZ, YY1, YY1AP1, Y_RNA, Z82244.2, Z83851.1, Z93241.1, Z93930.2, Z95114.4, Z97198.1, Z97353.2, Z97653.1, Z98752.4,
Z99572.1, Z99774.1, Z99943.1, ZAR1, ZAR1L, ZBBX, ZBED11, ZBED3-AS1, ZBED4, ZBED5, ZBED5-AS1, ZBED6, ZBED8, ZBED8L, ZBTB1, ZBTB10, ZBTB11, ZBTB11-AS1, ZBTB12, ZBTB14, ZBTB16, ZBTB18, ZBTB20, ZBTB21, ZBTB22,
ZBTB3, ZBTB34, ZBTB35, ZBTB37, ZBTB38, ZBTB4, ZBTB40, ZBTB41, ZBTB42, ZBTB44, ZBTB44-DT, ZBTB45, ZBTB47, ZBTB48, ZBTB49, ZBTB5, ZBTB7A, ZBTB7B, ZBTB7C, ZBTB9, ZC2HC1A, ZC2HC1C, ZC3H10, ZC3H11A, ZC3H12A,
ZC3H12C, ZC3H12D, ZC3H13, ZC3H14, ZC3H15, ZC3H18, ZC3H3, ZC3H4, ZC3H6, ZC3H7A, ZC3H7B, ZC3HAV1L, ZC3HC1, ZC4H2, ZCCHC10, ZCCHC12, ZCCHC14, ZCCHC17, ZCCHC2, ZCCHC24, ZCCHC3, ZCCHC4, ZCCHC7, ZCCHC8, ZCRB1,
ZCWPW1, ZCWPW2, ZDHHC1, ZDHHC12, ZDHHC14, ZDHHC16, ZDHHC17, ZDHHC18, ZDHHC2, ZDHHC22, ZDHHC24, ZDHHC4, ZDHHC5, ZDHHC6, ZDHHC7, ZDHHC9, ZEB1, ZEB1-AS1, ZEB2, ZEB2-AS1, ZER1, ZFAND1, ZFAND3, ZFAND3-DT, ZFAND4,
ZFAND5, ZFAND6, ZFAS1, ZFAT, ZFC3H1, ZFHX2, ZFHX3-AS1, ZFHX4, ZFHX4-AS1, ZFP1, ZFP28, ZFP3, ZFP3-DT, ZFP30, ZFP36L1, ZFP36L2, ZFP37, ZFP41, ZFP62, ZFP64, ZFP69, ZFP69B, ZFP90, ZFP91, ZFPM1,
ZFPM1-AS1, ZFR, ZFTRAF1, ZFX-AS1, ZFY, ZFYVE1, ZFYVE16, ZFYVE19, ZFYVE21, ZFYVE26, ZFYVE28, ZFYVE9, ZG16B, ZGPAT, ZGRF1, ZHX2, ZIC1, ZIC2, ZIC3, ZIC4, ZKSCAN1, ZKSCAN2, ZKSCAN2-DT, ZKSCAN3, ZKSCAN5,
ZKSCAN8, ZMAT2, ZMAT4, ZMAT5, ZMIZ1, ZMIZ1-AS1, ZMIZ2, ZMPSTE24, ZMYM1, ZMYM3, ZMYM4, ZMYM5, ZMYM6, ZMYND11, ZMYND8, ZNF10, ZNF101, ZNF106, ZNF107, ZNF112, ZNF114, ZNF12, ZNF121, ZNF133, ZNF138,
ZNF14, ZNF140, ZNF141, ZNF142, ZNF143, ZNF143-AS1, ZNF146, ZNF148, ZNF154, ZNF16, ZNF160, ZNF165, ZNF169, ZNF17, ZNF174, ZNF175, ZNF18, ZNF181, ZNF184, ZNF19, ZNF195, ZNF2, ZNF20, ZNF200, ZNF202,
ZNF205, ZNF207, ZNF211, ZNF212, ZNF213, ZNF213-AS1, ZNF214, ZNF217, ZNF219, ZNF22, ZNF22-AS1, ZNF223, ZNF224, ZNF225, ZNF225-AS1, ZNF226, ZNF227, ZNF229, ZNF23, ZNF230, ZNF230-DT, ZNF232, ZNF232-AS1, ZNF233, ZNF234,
ZNF235, ZNF236, ZNF236-DT, ZNF24, ZNF248, ZNF25, ZNF25-DT, ZNF250, ZNF251, ZNF252P, ZNF253, ZNF254, ZNF256, ZNF26, ZNF260, ZNF263, ZNF264, ZNF268, ZNF271P, ZNF273, ZNF274, ZNF276, ZNF277, ZNF28, ZNF280C,
ZNF280D, ZNF281, ZNF282, ZNF283, ZNF284, ZNF286A, ZNF292, ZNF3, ZNF30, ZNF300, ZNF302, ZNF304, ZNF316, ZNF319, ZNF32, ZNF320, ZNF321P, ZNF324, ZNF324B, ZNF326, ZNF331, ZNF335, ZNF337, ZNF337-AS1, ZNF33A,
ZNF33B, ZNF341, ZNF341-AS1, ZNF343, ZNF345, ZNF346, ZNF350, ZNF354A, ZNF354B, ZNF354C, ZNF358, ZNF362, ZNF366, ZNF37A, ZNF382, ZNF383, ZNF384, ZNF385A, ZNF385B, ZNF385C, ZNF391, ZNF394, ZNF395, ZNF397, ZNF398,
ZNF407, ZNF407-AS1, ZNF408, ZNF410, ZNF414, ZNF416, ZNF417, ZNF419, ZNF420, ZNF423, ZNF429, ZNF43, ZNF430, ZNF431, ZNF432, ZNF433, ZNF433-AS1, ZNF436, ZNF436-AS1, ZNF438, ZNF439, ZNF44, ZNF440, ZNF441, ZNF443,
ZNF444, ZNF446, ZNF449, ZNF45, ZNF451, ZNF461, ZNF473, ZNF48, ZNF484, ZNF485, ZNF488, ZNF490, ZNF491, ZNF500, ZNF501, ZNF502, ZNF503, ZNF503-AS2, ZNF506, ZNF507, ZNF510, ZNF511, ZNF511-PRAP1, ZNF512, ZNF513,
ZNF514, ZNF517, ZNF518A, ZNF521, ZNF524, ZNF525, ZNF526, ZNF527, ZNF528-AS1, ZNF529, ZNF529-AS1, ZNF530, ZNF540, ZNF543, ZNF544, ZNF546, ZNF547, ZNF548, ZNF549, ZNF550, ZNF551, ZNF552, ZNF554, ZNF555, ZNF557,
ZNF558, ZNF559, ZNF559-ZNF177, ZNF561, ZNF561-AS1, ZNF562, ZNF563, ZNF565, ZNF566, ZNF567, ZNF568, ZNF569, ZNF56P, ZNF570, ZNF571, ZNF572, ZNF573, ZNF575, ZNF576, ZNF577, ZNF579, ZNF580, ZNF581, ZNF583, ZNF584,
ZNF585A, ZNF585B, ZNF586, ZNF587B, ZNF589, ZNF592, ZNF593, ZNF594, ZNF594-DT, ZNF596, ZNF598, ZNF599, ZNF606, ZNF606-AS1, ZNF607, ZNF608, ZNF609, ZNF611, ZNF613, ZNF614, ZNF615, ZNF616, ZNF619, ZNF620, ZNF621,
ZNF622, ZNF625, ZNF627, ZNF628, ZNF629, ZNF630, ZNF638, ZNF639, ZNF641, ZNF644, ZNF646, ZNF649-AS1, ZNF652, ZNF652-AS1, ZNF654, ZNF66, ZNF664, ZNF665, ZNF668, ZNF669, ZNF670, ZNF670-ZNF695, ZNF672, ZNF675, ZNF680,
ZNF681, ZNF682, ZNF683, ZNF684, ZNF687, ZNF687-AS1, ZNF688, ZNF689, ZNF69, ZNF691, ZNF691-DT, ZNF692, ZNF692-DT, ZNF695, ZNF696, ZNF697, ZNF699, ZNF7, ZNF700, ZNF702P, ZNF703, ZNF704, ZNF706, ZNF708, ZNF710,
ZNF713, ZNF714, ZNF718, ZNF721, ZNF736, ZNF737, ZNF738, ZNF74, ZNF747, ZNF747-DT, ZNF749, ZNF75D, ZNF76, ZNF761, ZNF763, ZNF764, ZNF765, ZNF766, ZNF767P, ZNF768, ZNF770, ZNF771, ZNF773, ZNF774, ZNF775,
ZNF778, ZNF778-DT, ZNF780A, ZNF780B, ZNF782, ZNF783, ZNF784, ZNF785, ZNF786, ZNF787, ZNF789, ZNF79, ZNF790, ZNF790-AS1, ZNF791, ZNF792, ZNF793, ZNF793-AS1, ZNF799, ZNF8, ZNF8-DT, ZNF8-ERVK3-1, ZNF805, ZNF808, ZNF81,
ZNF813, ZNF816, ZNF816-ZNF321P, ZNF818P, ZNF821, ZNF823, ZNF827, ZNF829, ZNF83, ZNF830, ZNF839, ZNF839P1, ZNF84, ZNF84-DT, ZNF841, ZNF843, ZNF85, ZNF850, ZNF850-DT, ZNF853, ZNF860, ZNF862, ZNF865, ZNF875, ZNF876P,
ZNF878, ZNF880, ZNF888, ZNF891, ZNF892, ZNF90, ZNF91, ZNF92, ZNF93, ZNFX1, ZNHIT1, ZNHIT2, ZNHIT3, ZNHIT6, ZNRD2, ZNRF1, ZNRF2, ZNRF3, ZNRF3-AS1, ZPBP, ZPR1, ZRANB2, ZRANB2-DT, ZRANB3, ZRSR2,
ZSCAN10, ZSCAN12, ZSCAN16, ZSCAN16-AS1, ZSCAN21, ZSCAN23, ZSCAN25, ZSCAN26, ZSCAN29, ZSCAN30, ZSCAN31, ZSCAN32, ZSCAN5A, ZSCAN5A-AS1, ZSCAN9, ZSWIM3, ZSWIM4, ZSWIM5, ZSWIM6, ZSWIM7, ZW10, ZWILCH, ZWINT, ZXDA, ZXDC,
ZYX, ZZEF1, ZZZ3

Factor: GATA6 (GATA binding protein 6)
